Organism: Mus musculus
Source: Enrichr library MGI Mammalian Phenotype 2017
Set type: genes associated with a phenotype

Genes (11):
- Ank1 (ankyrin 1, erythroid)
- Asl (argininosuccinate lyase)
- Fermt3 (fermitin family member 3)
- Hba (hemoglobin alpha chain complex)
- Nckap1l (NCK associated protein 1 like)
- Nfe2l2 (nuclear factor, erythroid derived 2, like 2)
- Nmnat3 (nicotinamide nucleotide adenylyltransferase 3)
- Ppp1r15a (protein phosphatase 1, regulatory subunit 15A)
- Prkab1 (protein kinase, AMP-activated, beta 1 non-catalytic subunit)
- Sptb (spectrin beta, erythrocytic)
- Vps13a (vacuolar protein sorting 13A)

Gene list: MP:0010177 acanthocytosis
